# neuron apoptotic process (GO:0051402)

Organism: Danio rerio
Source: FishEnrichr library GO Biological Process 2018
Set type: genes annotated to a Gene Ontology biological process

Genes (9):
- cdk5 (cyclin dependent kinase 5)
- diabloa (diablo, IAP-binding mitochondrial protein a)
- diablob (diablo, IAP-binding mitochondrial protein b)
- epas1b (endothelial PAS domain protein 1b)
- gapdh (glyceraldehyde-3-phosphate dehydrogenase)
- hif1ab (hypoxia inducible factor 1 subunit alpha b)
- hif1al (hypoxia inducible factor 1 subunit alpha, like)
- pink1 (PTEN induced kinase 1)
- siah1 (siah E3 ubiquitin protein ligase 1)
